Gene group: Trna-intron lyases (TRNAIE)
Species: Drosophila melanogaster
Database: FlyBase gene groups
Identifier: FBgg0001474
Parent terms: subgroup of Phosphorus-oxygen lyases (POLYA)

Members (2):
- Tsen2 (tRNA splicing endonuclease subunit 2)
- Tsen34 (tRNA splicing endonuclease subunit 34)
